# larval mushroom body dopaminergic neuron i1

Organism: Drosophila melanogaster
Source: Alliance of Genome Resources curated wild-type expression

Dopaminergic neuron of the pPAM cluster, whose cell body is located in the anteriomedial region of the larval brain. The primary neurite extends posteriorly to the base of the vertical lobe of the mushroom body. It then branches: one branch extends dorsally to form postsynaptic terminals in the superior medial protocerebrum, dorsal to the innervation of the pPAM2 neuron; the other branch runs basomedially to form, mostly presynaptic terminals, in the dorsal tip (upper toe) of the medial lobe of the mushroom body, and dorsal to the innervation of the other pPAM neurons. A single projection crosses the midline to innervate the same domain in the contralateral medial lobe of the mushroom body. It receives input from FBNs, FB2Ns and FFN-13 (Eschbach et al., 2020).

Genes expressed here (2):
- DAT (Dopamine transporter): (third instar larval stage, in situ reporter) PMID:32203499; (third instar larval stage, in situ reporter) PMID:29549237; 1 more
- Vmat (Vesicular monoamine transporter): (third instar larval stage, in situ reporter) PMID:29549237

Identifier: FBbt:00111636
Synonyms: larval DAN-i1; larval dopaminergic pPAM3 neuron; MBE1c
Parent terms: is a larval dopaminergic pPAM neuron
